# negative regulation of primary miRNA processing

Organism: Rattus norvegicus
Source: Gene Ontology annotations
Aspect: biological process
Evidence codes: IEA electronic annotation; IMP mutant phenotype; ISO sequence orthology

Any process that stops, prevents or reduces the frequency, rate or extent of primary microRNA processing.

Genes annotated directly (4):
- Il6 (interleukin 6): acts upstream of, ISO
- Lin28b (lin-28 RNA binding posttranscriptional regulator B): involved in, ISO
- Mecp2 (methyl CpG binding protein 2): involved in, IMP PMID:24636259
- Stat3 (signal transducer and activator of transcription 3): involved in, IEA; ISO

Identifier: GO:2000635
Synonyms: negative regulation of pri-miRNA processing; negative regulation of primary microRNA processing
Parent terms: is a negative regulation of miRNA processing; is a regulation of primary miRNA processing
Regulates: negatively regulates primary miRNA processing
